immunosuppressed
Homo sapiens, Harmonizome dataset GeneRIF Biological Term Annotations

Set type: biological term
Association: gene-biological term associations from literature-supported statements describing functions of genes
Measurement: association by literature curation

Genes (12):
AGER, BAX, BCL2, FAS, FCGR3A, FOXP3, IL3RA, MMP2, MMP9, S100A8, S100A9, TP53
